Organism: Rattus norvegicus
Source: Reactome, Enrichment Map gene sets
Note: members projected from human orthologs

Genes (60):
- Ikbkb (inhibitor of nuclear factor kappa B kinase subunit beta)
- Calm3 (calmodulin 3)
- Prkar2b (protein kinase cAMP-dependent type II regulatory subunit beta)
- Gng11 (G protein subunit gamma 11)
- Pkn2 (protein kinase N2)
- Ramp2 (receptor activity modifying protein 2)
- Gnb4 (G protein subunit beta 4)
- Gng5 (G protein subunit gamma 5)
- Prkar2a (protein kinase cAMP-dependent type II regulatory subunit alpha)
- Gng10-ps1 (G protein subunit gamma 10, pseudogene 1)
- Abl1 (ABL proto-oncogene 1, non-receptor tyrosine kinase)
- Prkaca (protein kinase cAMP-activated catalytic subunit alpha)
- Ppp2r2a (protein phosphatase 2, regulatory subunit B, alpha)
- Yap1 (Yes1 associated transcriptional regulator)
- Gnaq (G protein subunit alpha q)
- Ppp2r1b (protein phosphatase 2 scaffold subunit A beta)
- Akt1 (AKT serine/threonine kinase 1)
- Rictor (RPTOR independent companion of MTOR, complex 2)
- Ikbkg (inhibitor of nuclear factor kappa B kinase regulatory subunit gamma)
- Chuk (component of inhibitor of nuclear factor kappa B kinase complex)
- Stat1 (signal transducer and activator of transcription 1)
- Gng12 (G protein subunit gamma 12)
- Ppp2ca (protein phosphatase 2 catalytic subunit alpha)
- Mtor (mechanistic target of rapamycin kinase)
- Trpv4 (transient receptor potential cation channel, subfamily V, member 4)
- Vcl (vinculin)
- Prkar1a (protein kinase cAMP-dependent type I regulatory subunit alpha)
- Adm (adrenomedullin)
- Gna11 (G protein subunit alpha 11)
- Pde4d (phosphodiesterase 4D)
- Gng4 (G protein subunit gamma 4)
- Capn2 (calpain 2)
- Nos3 (nitric oxide synthase 3)
- Gnb2 (G protein subunit beta 2)
- Gng7 (G protein subunit gamma 7)
- Ikbke (inhibitor of nuclear factor kappa B kinase subunit epsilon)
- Itga5 (integrin subunit alpha 5)
- Capns1 (calpain, small subunit 1)
- Gnas (GNAS complex locus)
- Gng3 (G protein subunit gamma 3)
- Gngt1 (G protein subunit gamma transducin 1)
- Mlst8 (MTOR associated protein MLST8)
- Ppp2r1a (protein phosphatase 2 scaffold subunit A alpha)
- Gnb5 (G protein subunit beta 5)
- Ptpn1 (protein tyrosine phosphatase, non-receptor type 1)
- Ptk2 (protein tyrosine kinase 2)
- P2ry2 (purinergic receptor P2Y2)
- Itgav (integrin subunit alpha V)
- Prr5 (proline rich 5)
- Gng8 (G protein subunit gamma 8)
- Gnb3 (G protein subunit beta 3)
- Itgb3 (integrin subunit beta 3)
- Calcrl (calcitonin receptor like receptor)
- Anxa2 (annexin A2)
- Pdpk1 (3-phosphoinositide dependent protein kinase-1)
- Prkacb (protein kinase cAMP-activated catalytic subunit beta)
- Gnb1 (G protein subunit beta 1)
- Itgb1 (integrin subunit beta 1)
- Mapkap1 (MAPK associated protein 1)
- Prkar1b (protein kinase cAMP-dependent type I regulatory subunit beta)

Pathway: Response of endothelial cells to shear stress
Identifier: R-RNO-9860931.1
